deoxyribonucleoside triphosphate catabolic process
Xenopus tropicalis, Gene Ontology annotations

The chemical reactions and pathways resulting in the breakdown of a deoxyribonucleoside triphosphate, a compound consisting of a nucleobase linked to a deoxyribose sugar esterified with triphosphate on the sugar.

Identifier: GO:0009204
Synonyms: deoxyribonucleoside triphosphate breakdown; deoxyribonucleoside triphosphate catabolism; deoxyribonucleoside triphosphate degradation
Parent terms: is a nucleotide catabolic process; is a deoxyribonucleoside triphosphate metabolic process; is a deoxyribose phosphate catabolic process
Child terms with annotated genes: dGTP catabolic process (4); dCTP catabolic process (1); dUTP catabolic process (1)
Aspect: biological process
Evidence codes: IEA electronic annotation

Genes annotated directly (1):
- itpa (inosine triphosphatase): acts upstream of or within, IEA

Further genes annotated to more specific terms (6):
- dctpp1 (dCTP pyrophosphatase 1)
- LOC116407927 (deoxynucleoside triphosphate triphosphohydrolase SAMHD1-like)
- dut (deoxyuridine triphosphatase)
- samhd1 (SAM domain and HD domain 1)
- nudt15 (nudix hydrolase 15)
- LOC101730829 (deoxynucleoside triphosphate triphosphohydrolase SAMHD1-like)
